Organism: Homo sapiens
Source: miEAA, miRBase Seed family mature

microRNAs (1):
hsa-miR-3117-5p

microRNA set: GACACUA
